# Viral Load result

Organism: Homo sapiens
Source: DisGeNET, all sources
Class: Finding

Score 0.1 to 0.3 (65):
- ALK (ALK receptor tyrosine kinase)
- RHOH (ras homolog family member H)
- CBS (cystathionine beta-synthase)
- CREBBP (CREB binding lysine acetyltransferase)
- CYP3A4 (cytochrome P450 family 3 subfamily A member 4)
- DCK (deoxycytidine kinase)
- FGF1 (fibroblast growth factor 1)
- PBX1 (PBX homeobox 1)
- PCNT (pericentrin)
- POU2F1 (POU class 2 homeobox 1)
- PPP1CB (protein phosphatase 1 catalytic subunit beta)
- RPS6KA2 (ribosomal protein S6 kinase A2)
- ST14 (ST14 transmembrane serine protease matriptase)
- VAV2 (vav guanine nucleotide exchange factor 2)
- ZNF90 (zinc finger protein 90)
- MKRN3 (makorin ring finger protein 3)
- AKR7A2 (aldo-keto reductase family 7 member A2)
- CADPS (calcium dependent secretion activator)
- STX11 (syntaxin 11)
- CCRL2 (C-C motif chemokine receptor like 2)
- MAGI1 (membrane associated guanylate kinase, WW and PDZ domain containing 1)
- CREB5 (cAMP responsive element binding protein 5)
- MBNL2 (muscleblind like splicing regulator 2)
- NCBP2 (nuclear cap binding protein subunit 2)
- CUX2 (cut like homeobox 2)
- LARS2 (leucyl-tRNA synthetase 2, mitochondrial)
- ABTB2 (ankyrin repeat and BTB domain containing 2)
- RGCC (regulator of cell cycle)
- TMEM230 (transmembrane protein 230)
- KCNIP1 (potassium voltage-gated channel interacting protein 1)
- NTM (neurotrimin)
- DNAJC27 (DnaJ heat shock protein family (Hsp40) member C27)
- FANCL (FA complementation group L)
- CDCA7L (cell division cycle associated 7 like)
- RNF130 (ring finger protein 130)
- PRDM10 (PR/SET domain 10)
- COLEC11 (collectin subfamily member 11)
- SUGCT (succinyl-CoA:glutarate-CoA transferase)
- TSSK3 (testis specific serine kinase 3)
- LRMDA (leucine rich melanocyte differentiation associated)
- C4orf17 (chromosome 4 open reading frame 17)
- FBN3 (fibrillin 3)
- IGSF21 (immunoglobin superfamily member 21)
- MOB1B (MOB kinase activator 1B)
- SMIM12 (small integral membrane protein 12)
- TRPM6 (transient receptor potential cation channel subfamily M member 6)
- CCBE1 (collagen and calcium binding EGF domains 1)
- TMC4 (transmembrane channel like 4)
- PLD5 (phospholipase D family member 5)
- ZBTB7C (zinc finger and BTB domain containing 7C)
- DNAJC18 (DnaJ heat shock protein family (Hsp40) member C18)
- SPDYA (speedy/RINGO cell cycle regulator family member A)
- SLC9A9 (solute carrier family 9 member A9)
- LINC00937 (long independently transcribed non-coding RNA 937)
- DRC11L (dynein regulatory complex subunit 11 like)
- SLC2A1-DT (SLC2A1 divergent transcript)
- CLEC18B (C-type lectin domain family 18 member B)
- ZNF704 (zinc finger protein 704)
- FAM229A (family with sequence similarity 229 member A)
- IFNL4 (interferon lambda 4 (gene/pseudogene))
- SPRY4-AS1 (SPRY4 antisense RNA 1)
- LINC01150 (long independently transcribed non-coding RNA 1150)
- LINC00836 (long independently transcribed non-coding RNA 836)
- NTM-AS1 (NTM antisense RNA 1)
- LINC02748 (long independently transcribed non-coding RNA 2748)

UMLS: C0376705
